# gastric inhibitory polypeptide receptor binding

Organism: Sus scrofa
Source: Gene Ontology annotations
Aspect: molecular function
Evidence codes: IEA electronic annotation

Binding to a gastric inhibitory polypeptide receptor.

Genes annotated directly (1):
- GIP (gastric inhibitory polypeptide): enables, IEA

Identifier: GO:0031767
Parent terms: is a G protein-coupled receptor binding
